arginine N-methyltransferase activity
Homo sapiens, Harmonizome dataset GO Molecular Function Annotations 2023

Catalysis of the transfer of a methyl group from S-adenosyl-L-methionine to an amino group of an arginine residue. (Gene Ontology, GO_0016273)

Link: http://amigo.geneontology.org/amigo/term/GO:0016273
Set type: molecular function
Association: gene-molecular function associations from curated gene annotations
Measurement: association by literature curation

Genes (7):
CARM1, FBXO11, PRMT1, PRMT2, PRMT3, PRMT5, PRMT6
